# extrinsic component of postsynaptic density membrane (GO:0099147)

Organism: Rattus norvegicus
Source: miEAA, GO Annotations indirect mature

microRNAs (1):
rno-miR-21-5p
